# oxidoreductase activity, acting on a sulfur group of donors, disulfide as acceptor

Organism: Arabidopsis thaliana
Source: Gene Ontology annotations
Aspect: molecular function
Evidence codes: IBA biological aspect of ancestor; IDA direct assay; IEA electronic annotation

Catalysis of an oxidation-reduction (redox) reaction in which a sulfur-containing group acts as a hydrogen or electron donor and reduces disulfide.

Genes annotated directly (14):
- ACHT1 (atypical CYS HIS rich thioredoxin 1): enables, IDA PMID:19109414
- ACHT2 (atypical CYS HIS rich thioredoxin 2): enables, IDA PMID:19109414
- ACHT4 (atypical CYS HIS rich thioredoxin 4): enables, IDA PMID:19109414
- ATTRX4 (Thioredoxin superfamily protein): enables, IDA PMID:7777559; IEA
- CDSP32 (chloroplastic drought-induced stress protein of 32 kD): enables, IEA; IBA
- HCF164 (Thioredoxin superfamily protein): enables, IDA PMID:11701887; IDA PMID:16997915; IBA
- NTRC (NADPH-dependent thioredoxin reductase C): enables, IDA PMID:16884685
- TDX (tetraticopeptide domain-containing thioredoxin): enables, IDA PMID:12433921; IDA PMID:19293385
- TO1 (thioredoxin O1): enables, IDA PMID:11717467
- TO2 (thioredoxin O2): enables, IDA PMID:11717467
- TRX1 (thioredoxin H-type 1): enables, IDA PMID:7777559; IEA
- TRX2 (thioredoxin 2): enables, IDA PMID:7777559; IEA
- TRX3 (thioredoxin 3): enables, IDA PMID:19339505; IDA PMID:7777559; IEA
- TRX5 (thioredoxin H-type 5): enables, IDA PMID:7777559; IEA

Genes annotated directly: enables, IEA (18):
- MSRB6 (methionine sulfoxide reductase B6)
- AT4G12890 (Gamma interferon responsive lysosomal thiol (GILT) reductase family protein)
- GILT (Gamma interferon responsive lysosomal thiol (GILT) reductase family protein)
- APR3 (APS reductase 3)
- AT4G12870 (Gamma interferon responsive lysosomal thiol (GILT) reductase family protein)
- AT4G12900 (Gamma interferon responsive lysosomal thiol (GILT) reductase family protein)
- MSRB9 (methionine sulfoxide reductase B9)
- AT1G07080 (Thioredoxin superfamily protein)
- MSRB4 (methionine sulfoxide reductase B4)
- MSRB7 (methionine sulfoxide reductase B7)
- MSRB5 (methionine sulfoxide reductase B5)
- MSRB3 (methionine sulfoxide reductase B3)
- MSRB8 (methionine sulfoxide reductase B8)
- MSRB2 (methionine sulfoxide reductase B 2)
- MSRB1 (methionine sulfoxide reductase B 1)
- OSH1 (gamma interferon responsive lysosomal thiol (GILT) reductase family protein)
- APR2 (5'adenylylphosphosulfate reductase 2)
- APR1 (APS reductase 1)

Further genes annotated to more specific terms (5):
MSRA5, PMSR1, PMSR2, PMSR3, PMSR4

Identifier: GO:0016671
Synonyms: oxidoreductase activity, acting on sulphur group of donors, disulphide as acceptor
Parent terms: is a oxidoreductase activity, acting on a sulfur group of donors
Child terms with annotated genes: phosphoadenylyl-sulfate reductase (thioredoxin) activity (3); peptide-methionine (S)-S-oxide reductase activity (5); adenylyl-sulfate reductase (glutathione) activity (3); peptide-methionine (R)-S-oxide reductase activity (9); L-methionine (S)-S-oxide reductase activity (5)
